Organism: Mus musculus
Source: singleCellBase
Tissue: Blood

Markers, PMID 32234482 (9):
Gad1, Dlx2, Sp9, Dlx1, Gsx2, Prokr2, Ascl1, Tshz1, Sp8

Cell type: Ob-in, Blood
Papers: Cortical Neural Stem Cell Lineage Progression Is Regulated by Extrinsic Signaling Molecule Sonic Hedgehog
